HP_COMA
Homo sapiens, MSigDB 2026.2.Hs, Human Phenotype Ontology

Coma. The complete absence of wakefulness and consciousness, which is evident through a lack of response to any form of external stimuli. [PMID:33218655]

Exact source: HP:0001259

Members (106):
CACNA1A, HMGCL, AUH, CDKN1B, SLC19A3, HLCS, HNF1A, MEN1, SLC25A13, RNU2-2, MMUT, STX11, CDKN2B, TXNRD2, ASS1, ALDOB, CTNNB1, CYC1, RANBP2, SOX10, SLC7A7, IVD, SLC22A5, PCCA, POLG,
STAR, HNF4A, EIF2B5, OTC, ETFB, ABCC8, YY1, HADHA, NAGS, BCKDHA, MCCC2, TBK1, GK, MC2R, UNC93B1, ASL, TICAM1, GCK, ETFDH, TANGO2, TRAF3, MMAA, KYNU, ETFA, CPT2,
PPOX, DNM1L, GLUD1, CFH, STAT3, ATP1A2, POLR3K, SQOR, MMAB, HADHB, PDX1, HMGCS2, MRAP, NIT1, SLC25A20, CPT1A, APP, HMBS, MMADHC, GCSH, ACAT1, ABCB1, LYRM7, PRRT2, MCCC1,
PCK1, FBP1, NAXE, PCCB, NNT, IL18BP, NDUFA2, STXBP2, UCP2, KCNJ11, NDUFS4, INS, OXCT1, ATP7B, ACADM, CFHR1, CFHR3, AKT2, HADH, PRF1, FH, TLR3, TTC19, SLC25A15, UNC13D,
CPS1, INSR, SCN1A, PCK2, NFKB2, BRAF
